Organism: Homo sapiens
Source: ChEA3 tissue library, colon
Content: genes co-expressed with the factor in samples of this tissue

Co-expressed genes (300):
POU3F2, SOX2, PRDM13, SP9, LHX1, SYT4, NXF2, NXF2B, OBP2B, KCNH8, MYT1, CALML3, DLX5, SCGB1D2, KRT6A, AC012512.1, CPSF4L, CPLX2, KREMEN1, TENT5D, H2BC14, NKD1, CA8, ZIC1, RP11-627D16.2,
AC023347.2, MYCN, H3C11, PCDHA3, RP11-432M8.21, FZD10, OBP2A, DLGAP1, ASPSCR1, LHFPL1, H4C14, AC119403.1, DLL3, H2AC16, SOX14, DRD2, ID4, H3C12, H1-9P, RP11-432M8.19, RAP2A, INHBB, RP11-315O8.1, CHRNB2, TUBB2B,
ACP4, RP1-81D8.4, DNMT3B, NME1P1, SCG2, FGF19, INSM1, TMSB15A, AQP4, FZD1, H4C13, GSX1, TAGLN3, H2AC14, CYCSP6, MAPK8IP1, GNG4, H1-5, SYP, FGF20, H3C13, NSG2, IBSP, GABRA3, HTR2C,
SERF1AP1, SOX4, FOXI1, CRMP1, TOP2A, PERP, RPL7AP28, HOXC10, BSN, BRSK1, HORMAD1, VWA2, HMGN1P16, RP5-1059H15.1, H2AC15, CAMKV, CELSR2, CCT5, KCNJ9, SPANXC, SH3BP4, DACT1, DNAH9, KIF1A, SCRT1,
MEX3A, H2BC10, CNTN1, ATP6V0A4, RCOR2, NKD2, H3C15, H3C14, PCDHB3, ADAMTS18, NUF2, NKAIN1, GNG3, GMCL1P2, H2BC21, BTBD17, RP11-216N14.5, FNDC5, PHF21B, BEX5, SOX3, CACNG7, SCRT2, PLPPR3, CELF3,
XKR7, RHBDL3, GPC2, LRRC4B, SEMA5B, NES, MAGEL2, TRAPPC13P1, MSI1, SLC32A1, APLP1, AC074290.1, VANGL2, HES5, UNCX, RP11-293G6__B.8, CBY2, SLIT1, H1-3, PAX3, PCBP4, FAM181A, ADGRA1, TUBA1A, DCX,
GDF3, POU3F3, HJURP, RPL37A, NHLH1, SPAG5, IGFBPL1, ZIC4, DPYSL5, PAX7, FGFBP3, OXGR1, RPL7A, PAX6, DPYSL4, IRX1, TMEM198, APC2, GDAP1L1, SPSB4, FAM222A, MORC1, GPR50, CTA-444M12.3, MEGF10,
POU4F1, IRX3, TMEM151B, ROBO3, IGLON5, STMN4, NEUROD4, CNTN2, ELAVL3, TTYH1, MAP2, ALK, ZIC3, CILK1, CELSR3, PDZD4, IGDCC3, GSX2, PTF1A, SEPTIN3, ACTL6B, LBX1, GOLGA2P7, NKAIN4, NEUROG2,
AMOT, PTPRZ1, CRYGC, H2AC21, TMPRSS5, HRH3, H2AC20, HDLBP, GRM8, RP11-51L5.3, CNTFR, DTYMK, MGAT5B, NKX2-1, SBK1, ATP1A3, CRB2, ARHGAP33, NCAN, SMG5, MAPK8IP2, WIF1, WNT7A, NTRK2, PPP2R2C,
TNFRSF19, MAP6, HDAC6, SLC6A5, C1GALT1C1L, WNT7B, SOX1, CCDC184, SNRPGP1, KIF5C, GAP43, REPIN1, ZNF48, DCC, TMEM196, CEP72, PCDH8, IGFL1, KIF5A, H2BC26, CXorf51B, GPR173, P2RX3, NEUROG1, CRABP1,
LTAP1, NAXE, SORCS3, STMN2, DHFR, UCK2, PSMD3, RASL11B, CNTNAP5, FABP7, H2BC8, LRRN1, PCDHA11, H2AC18, RAB6B, ASCL2, CDC34, HDGF, ZBTB12, TKTL1, MGAT5, FOXA2, MORF4L2, NUP155, TUBB,
IRX5, XRCC5, CHRNA4, CRYGFP, INA, RPL10, SP5, HDGFP1, RIMBP2, MAGED4B, POGK, FBLL1, GDI1, CSRNP3, RPL39P6, SLC17A6, DISP3, MACROH2A2, MTND5P40, ST8SIA2, PRR36, IDH2, FIMP1, SET, CRYGEP

Transcription factor: HES6 (hes family bHLH transcription factor 6)
